CHEMBL116794
Homo sapiens, DSigDB

Evidence: PubChem bioassay activity

Targets (3):
- CYP2C19 (cytochrome P450 family 2 subfamily C member 19)
- CYP2C9 (cytochrome P450 family 2 subfamily C member 9)
- TAAR1 (trace amine associated receptor 1)
